# NAPROXEN SODIUM

Organism: Homo sapiens
Source: Harmonizome dataset DGIdb Drug Targets 2026
Set type: drug
Association: protein-drug associations by data aggregation and curation
Measurement: association by data aggregation

Genes (19):
- SAA1 (serum amyloid A1)
- LST1 (leukocyte specific transcript 1)
- LTA (lymphotoxin alpha)
- PLAT (plasminogen activator, tissue type)
- ALB (albumin)
- TARDBP (TAR DNA binding protein)
- PTGS1 (prostaglandin-endoperoxide synthase 1)
- PTGS2 (prostaglandin-endoperoxide synthase 2)
- CXCL8 (C-X-C motif chemokine ligand 8)
- TNF (tumor necrosis factor)
- PTGER2 (prostaglandin E receptor 2)
- CYP2C9 (cytochrome P450 family 2 subfamily C member 9)
- CYP1A2 (cytochrome P450 family 1 subfamily A member 2)
- HTR1A (5-hydroxytryptamine receptor 1A)
- CBX1 (chromobox 1)
- ABCB1 (ATP binding cassette subfamily B member 1)
- CYP2C19 (cytochrome P450 family 2 subfamily C member 19)
- CYP2D6 (cytochrome P450 family 2 subfamily D member 6 (gene/pseudogene))
- CYP3A4 (cytochrome P450 family 3 subfamily A member 4)

Link: https://dgidb.org/results?searchType=drug&searchTerms=NAPROXEN SODIUM
